# PMC9448918-DataSheet 1.docx-1-Gene-UP

Organism: Homo sapiens
Source: Enrichr library Rummagene signatures
Set type: gene sets mined from supplementary tables of open-access papers
Resource: https://rummagene.com/

Labelled up (30):
MYOD1 CT45A2 FOLR2 NTS APOA1 CT45A6 FOXR2 CALCA MAGEA4 MAGEA9B MAGEA11 CT45A7 CT45A9 TKTL1 MAGEA6 CT45A8 CT45A3 CTCFL PDYN ZFP42 SOX11 CT45A10 FOLR3 MAGEA8 MAGEA10
CT45A5 MAGEA3 CT45A1 KLHL1 MAGEA9

Study: PMC9448918
